# phosphoribosylformylglycinamidine cyclo-ligase activity (GO:0004641)

Organism: Mus musculus
Source: miEAA, GO Annotations indirect mature

microRNAs (1):
mmu-miR-362-5p
